# RPP25

Organism: Homo sapiens
Source: Enrichr library BioPlex 2017
Set type: proteins that physically interact with the named protein or belong to its complex
Resource: http://bioplex.hms.harvard.edu/

Genes (19):
AKAP1, C18ORF21, ENSA, MDK, NPM1, POP1, POP4, POP5, POP7, RABL2A, RBM4, RBM4B, RMP64, RPP14, RPP21, RPP30, RPP38, RPP40, USP13
